Disease: Rett syndrome, congenital variant
Species: Homo sapiens
Database: GenCC gene-disease validity submissions
Identifier: MONDO:0013270

Genes (1):
- FOXG1 (forkhead box G1): definitive (autosomal dominant, Ambry Genetics); strong (autosomal dominant, Labcorp Genetics (formerly Invitae)) PMID:19564653 PMID:19578037
